microRNA set: positive regulation of sequestering of zinc ion (GO:0061090)
Species: Homo sapiens
Database: miEAA, GO Annotations indirect mature

microRNAs (9):
hsa-miR-335-5p, hsa-miR-4731-5p, hsa-miR-5089-5p, hsa-miR-5589-5p, hsa-miR-619-5p, hsa-miR-6506-5p, hsa-miR-6511b-5p, hsa-miR-6807-5p, hsa-miR-6811-5p
